Organism: Rattus norvegicus
Source: Gene Ontology annotations
Aspect: cellular component
Evidence codes: IBA biological aspect of ancestor; IDA direct assay; IEA electronic annotation; ISO sequence orthology

Genes annotated directly (3):
- Dpm3 (dolichyl-phosphate mannosyltransferase subunit 3, regulatory): part of, IBA; ISO
- Dpm1 (dolichyl-phosphate mannosyltransferase subunit 1, catalytic): part of, IEA; ISO
- Dpm2 (dolichyl-phosphate mannosyltransferase subunit 2, regulatory): part of, IDA PMID:9724629; IBA; ISO

GO term: dolichol-phosphate-mannose synthase complex
A protein complex that possesses dolichyl-phosphate beta-D-mannosyltransferase activity; contains a catalytic subunit, a regulatory subunit, and a third subunit that stabilizes the complex. In human and several other metazoa, the subunits are named DPM1, DPM2 and DPM3, respectively.
Identifier: GO:0033185
Synonyms: dolichyl-phosphate beta-D-mannosyltransferase complex; DPM synthase complex
Parent terms: is a mannosyltransferase complex
